Organism: Sus scrofa
Source: Gene Ontology annotations
Aspect: cellular component
Evidence codes: IDA direct assay

Genes annotated directly (1):
- ANXA2 (annexin A2): part of, IDA PMID:23091277

GO term: AnxA2-p11 complex
A heterotetrameric protein complex comprising two Annexin A2 (AnxA2) monomers and two copies of its binding partner, S100 protein p11 (S100A10).
Identifier: GO:1990665
Synonyms: (A2.p11)2 complex; (p11)2.(AnxA2)2 complex; Annexin A2-p11 complex; AnxA2.p11 complex; AnxA2:S100A10 heterotetramer
Parent terms: is a protein-containing complex
